retrograde vesicle-mediated transport, Golgi to endoplasmic reticulum
Mus musculus, Gene Ontology annotations

The directed movement of substances from the Golgi back to the endoplasmic reticulum, mediated by vesicles bearing specific protein coats such as COPI or COG.

Identifier: GO:0006890
Synonyms: cis-Golgi to rough endoplasmic reticulum transport; cis-Golgi to rough endoplasmic reticulum vesicle-mediated transport; cis-Golgi to rough ER transport; cis-Golgi to rough ER vesicle-mediated transport; retrograde (Golgi to ER) transport; retrograde transport, Golgi to endoplasmic reticulum
Parent terms: is a Golgi vesicle transport
Aspect: biological process
Evidence codes: IBA biological aspect of ancestor; IDA direct assay; IEA electronic annotation; IMP mutant phenotype; ISO sequence orthology; ISS sequence or structural similarity

Genes annotated directly (21):
- Arfgap2 (ARF GTPase activating protein 2): involved in, ISS; ISO; IEA
- Arfgap3 (ARF GTPase activating protein 3): involved in, ISS; ISO
- Bicd2 (BICD cargo adaptor 2): involved in, IMP PMID:25962623; IBA; IEA; ISO
- Cemip (cell migration inducing protein, hyaluronan binding): involved in, IEA
- Cog3 (component of oligomeric golgi complex 3): involved in, ISS; ISO
- Cog4 (component of oligomeric golgi complex 4): involved in, ISO
- Cog7 (component of oligomeric golgi complex 7): involved in, ISO
- Copb2 (COPI coat complex subunit beta 2): involved in, ISS; IBA; IEA; ISO
- Copz1 (coatomer protein complex, subunit zeta 1): involved in, IEA; IBA; ISO
- Ergic2 (ERGIC and golgi 2): involved in, IBA; IEA; ISO
- Gbf1 (golgi-specific brefeldin A-resistance factor 1): involved in, IBA; IEA; ISO
- Htt (huntingtin): involved in, ISO; IEA
- Kif1c (kinesin family member 1C): acts upstream of or within, IDA PMID:11784862
- Nbas (neuroblastoma amplified sequence): involved in, IEA; IBA; ISO
- Pitpnb (phosphatidylinositol transfer protein, beta): involved in, ISS; ISO
- Rab6a (RAB6A, member RAS oncogene family): involved in, ISS; IBA
- Rer1 (retention in endoplasmic reticulum sorting receptor 1): involved in, IBA; IEA; ISO
- Scfd1 (Sec1 family domain containing 1): involved in, IBA; ISO
- Stx5a (syntaxin 5A): involved in, ISO
- Tmed10 (transmembrane p24 trafficking protein 10): involved in, ISS
- Tmem115 (transmembrane protein 115): involved in, IEA; ISS; IBA; ISO

Genes annotated directly: involved in, IBA (10):
Atp9a, Atp9b, Copa, Copg1, Copg2, Ergic1, Ergic3, Rab6b, Stx18, Use1

Genes annotated directly: involved in, IEA; IBA (6):
- Arcn1 (archain 1)
- Bnip1 (BCL2/adenovirus E1B interacting protein 1)
- Cope (coatomer protein complex, subunit epsilon)
- Copz2 (coatomer protein complex, subunit zeta 2)
- Rint1 (RAD50 interactor 1)
- Sec22b (SEC22 homolog B, vesicle trafficking protein)

Genes annotated directly: involved in, ISS; IEA; ISO (6):
Scyl1, Kdelr1, Kdelr3, Plpp3, Psmd14, Kdelr2

Genes annotated directly: involved in, IEA; ISO (7):
- Lman2 (lectin, mannose-binding 2)
- Arf1 (ARF GTPase 1)
- Arf3 (ARF GTPase 3)
- Arf5 (ARF GTPase 5)
- Tmf1 (TATA element modulatory factor 1)
- Uvrag (UV radiation resistance associated gene)
- Arf4 (ARF GTPase 4)
